Gene set: Mitral Valve Prolapse
Species: Homo sapiens
Database: Enrichr library PhenGenI Association 2021
Set type: genes mapped to variants associated with a trait
Resource: https://www.ncbi.nlm.nih.gov/gap/phegeni

Genes (12):
CCN2, DIRC3, GLIS1, LMCD1, LOC100133286, MIR548AJ1, MN1, PITPNB, PTTG1P1, SMG6, SNORD56B, TNP1
